Neuroblastoma
Homo sapiens, DisGeNET, curated associations

UMLS: C0027819
Class: Neoplastic Process

Associated genes (47):
- LIN28B (lin-28 RNA binding posttranscriptional regulator B): score 0.90; CTD, ORPHANET; 3 papers
- PHOX2B (paired like homeobox 2B): score 0.80; CGI, CTD, ORPHANET; 3 papers
- ALK (ALK receptor tyrosine kinase): score 0.70; CGI, CTD, ORPHANET; 13 papers
- LMO1 (LIM domain only 1): score 0.70; CGI, ORPHANET; 1 papers
- MYCN (MYCN proto-oncogene, bHLH transcription factor): score 0.70; CGI, CTD, ORPHANET; 14 papers
- HACE1 (HECT domain and ankyrin repeat containing E3 ubiquitin protein ligase 1): score 0.61; CTD, ORPHANET; 2 papers
- HRAS (HRas proto-oncogene, GTPase): score 0.60; CGI, CTD; 2 papers
- MYC (MYC proto-oncogene, bHLH transcription factor): score 0.60; CGI, CTD; 1 papers
- BARD1 (BRCA1 associated RING domain 1): score 0.50; CTD; 2 papers
- PTPN11 (protein tyrosine phosphatase non-receptor type 11): score 0.48; CTD; 1 papers
- KIF1B (kinesin family member 1B): score 0.48; CTD; 0 papers
- KRAS (KRas proto-oncogene, GTPase): score 0.45; CTD; 1 papers
- ATRX (ATRX chromatin remodeler): score 0.40; CTD; 2 papers
- CDKN2A (cyclin dependent kinase inhibitor 2A): score 0.40; CTD; 1 papers
- ESR1 (estrogen receptor 1): score 0.40; CTD; 1 papers
- NRAS (NRAS proto-oncogene, GTPase): score 0.40; CTD; 1 papers
- NTRK1 (neurotrophic receptor tyrosine kinase 1): score 0.40; CTD; 1 papers
- NTRK2 (neurotrophic receptor tyrosine kinase 2): score 0.40; CTD; 1 papers
- ABCB1 (ATP binding cassette subfamily B member 1): score 0.40; CTD; 1 papers
- AURKA (aurora kinase A): score 0.40; CTD; 1 papers
- TERT (telomerase reverse transcriptase): score 0.40; CTD; 1 papers
- TH (tyrosine hydroxylase): score 0.40; CTD; 1 papers
- TNFSF10 (TNF superfamily member 10): score 0.40; CTD; 1 papers
- CHD5 (chromodomain helicase DNA binding protein 5): score 0.40; CTD; 1 papers
- PINK1 (PTEN induced kinase 1): score 0.40; CTD; 1 papers
- DBH (dopamine beta-hydroxylase): score 0.37; CTD; 1 papers
- IFNB1 (interferon beta 1): score 0.37; CTD; 1 papers
- GATA3 (GATA binding protein 3): score 0.36; CTD; 1 papers
- HGF (hepatocyte growth factor): score 0.36; CTD; 1 papers
- MT-CO2 (mitochondrially encoded cytochrome c oxidase II): score 0.35; CTD; 1 papers
- ISL1 (ISL LIM homeobox 1): score 0.34; CTD; 1 papers
- MET (MET proto-oncogene, receptor tyrosine kinase): score 0.34; CTD; 1 papers
- BCHE (butyrylcholinesterase): score 0.33; CTD; 1 papers
- TBX2 (T-box transcription factor 2): score 0.33; CTD; 1 papers
- ARID1A (AT-rich interaction domain 1A): score 0.33; CTD; 1 papers
- CHEK2 (checkpoint kinase 2): score 0.33; CTD; 1 papers
- GNAS (GNAS complex locus): score 0.32; CTD; 1 papers
- NNAT (neuronatin): score 0.32; CTD; 1 papers
- ARID1B (AT-rich interaction domain 1B): score 0.32; CTD; 1 papers
- RASSF5 (Ras association domain family member 5): score 0.32; CTD; 1 papers
- PTPN14 (protein tyrosine phosphatase non-receptor type 14): score 0.31; CTD; 1 papers
- SEMA3B (semaphorin 3B): score 0.31; CTD; 1 papers
- YAP1 (Yes1 associated transcriptional regulator): score 0.31; CTD; 1 papers
- TOP2A (DNA topoisomerase II alpha): score 0.30; ORPHANET; 2 papers
- HAND2 (heart and neural crest derivatives expressed 2): score 0.30; CTD; 1 papers
- DOCK8 (dedicator of cytokinesis 8): score 0.30; CTD; 1 papers
- CHD6 (chromodomain helicase DNA binding protein 6): score 0.30; CTD; 1 papers
